Organism: Homo sapiens
Source: ChEA3 tissue library, other lower GI
Content: genes co-expressed with the factor in samples of this tissue

Co-expressed genes (300):
NFIC, PPP1R37, MAP2K7, ANKRD11, BRD4, PRKACA, MED25, ATP6V0C, SCAF1, PKN1, TLE5, TCOF1, RTF1, CCDC92, FAM234A, PNKP, BSG, SLC2A4RG, PIAS4, SSBP3, PELP1, MIDN, GNAI2, TBC1D10B, SMARCA4,
SH3GL1, SHARPIN, CENPB, SOX12, PPDPF, RAB11B, SPPL2B, CDK11B, SART1, MOB3A, ZNF768, PRR14, C2orf68, PPP6R1, GNB2, BRI3, VEGFB, NACC1, METTL26, RAB13, CRTC1, ZNF3, TNFSF12, MNT, SF3B4,
CST3, GADD45GIP1, EMC10, PRPF6, DDX27, ARHGDIA, HMG20B, CTC-260F20.3, CTDNEP1, HSPB1, BRD3, SORBS3, HM13, REXO1, CYB5R3, NELFB, KDELR1, USF2, ABCF1, IDH2, PDAP1, YIPF2, RABL6, CAPZB, PLD3,
PLOD3, HNRNPM, BTBD2, AP3D1, ZNF414, TELO2, TCF25, CBX4, CDC42EP1, VGLL4, CD63, RELA, NELFA, LTBR, RFX1, UBE2M, RPS19, FKBP8, IRF2BP1, SF3A2, LDLRAD2, ENTREP3, SSBP4, MARCHF9, MED16,
DMWD, ARHGAP1, SLC29A4, RPS28, PTPN23, HSF1, TMEM129, ZNF703, UBXN6, PPP2R1A, CDK16, EIF1, MAP1S, SCAMP4, SCYL1, TRIR, HNRNPUL1, ARF5, PACS2, OTUB1, P3H4, BICRA, PTMS, RPS15, SLC25A6,
EDF1, VAMP2, GATD1, LSR, ATP5F1D, HMGB1P5, TMUB2, LMF2, CLTB, CFL1, KLF16, DDX54, RANBP3, CCM2, CCDC97, FAM89B, EIF5B, RALY, CORO1B, AKT1S1, NAPA, MAP2K2, PI4KB, GNPTG, MUM1,
NOC2L, LSM12, CIRSR, CIAO3, MAP1LC3A, MRPL41, MRPS26, C8orf82, OAZ1, EIF3C, TAB1, MVD, MPST, MBD3, PITPNM1, FAM193A, PRKCSH, TECR, TRAPPC5, FASTK, GPX4, CLPTM1L, CUEDC1, MAF1, NLRX1,
SETD1A, VWA1, RFXANK, EIF3CL, NHERF2, BANF1, DDA1, EPN1, SELENOW, MCRS1, SLC35H1, SYF2, CD99, SSU72, PRKD2, CIC, CERCAM, KXD1, DLGAP4, MYO1C, TUBGCP2, VPS28, WDR13, SAMD1, FAAP20,
WIPI2, DPP7, NMT1, UBE2J2, PHPT1, CISD3, OST4, MIF, RPL36, UQCRQ, RRAS, HSPBP1, MBOAT7, CNP, ZC3H18, BORCS8, CHPF, EIF2S2, SH3BGRL3, ERF, PTOV1, RBM10, NSRP1, MGRN1, EMX2,
DYNLRB1, AURKAIP1, LRFN4, CSNK1D, TIMM44, TAF6, SGSH, MTG2, NR1H2, CXXC5, INF2, KDM4B, FBXO46, COX5B, FKBP2, ZNF579, GTF2F1, ANKRD19P, MARK4, ZC3H4, ATP5ME, GIPC1, COPE, FBXW5, SERF2,
GTPBP6, SCAMP2, AHDC1, KMT5C, CDR2L, PTGES2, STUB1, EIF3J, RPL27A, TAPBP, DGCR6, PROSER3, R3HDM4, PROB1, MTATP6P1, ZRSR2, REEP4, CSTB, POLR2L, SSR4, CDC37, UBXN11, GSTP1, MRPL4, PET100,
WBP2, ATAD3A, NR2F6, KEAP1, SELENOS, LYPLA2, SLC19A1, SHC2, NDUFB10, NDUFV3, TMA7, NSUN5, CSNK2B, GTF3C5, SURF6, KNOP1, PIDD1, ZNF598, ZNF358, C1orf35, OGFR, COX6A1, PQBP1, KRTCAP2, POLR2J

Transcription factor: ZBTB7A (zinc finger and BTB domain containing 7A)
